optic cup morphogenesis involved in camera-type eye development
Rattus norvegicus, Gene Ontology annotations

The invagination of the optic vesicle to form two-walled indentations, the optic cups, that will go on to form the retina. This process begins with the optic vesicle becoming a two-walled structure and its subsequent shape changes. It does not include the fate commitment of cells to become the pigmented retina and the neural retina. An example of this process is found in Mus musculus.

Identifier: GO:0002072
Synonyms: optic cup morphogenesis involved in camera-style eye development
Parent terms: is a morphogenesis of embryonic epithelium; part of embryonic camera-type eye formation
Child terms with annotated genes: optic cup formation involved in camera-type eye development (1); optic cup structural organization (1); closure of optic fissure (2)
Aspect: biological process
Evidence codes: ISO sequence orthology

Genes annotated directly (3):
- Aldh1a3 (aldehyde dehydrogenase 1 family, member A3): acts upstream of or within, ISO
- Pax2 (paired box 2): involved in, ISO
- Aldh1a1 (aldehyde dehydrogenase 1 family, member A1): acts upstream of or within, ISO

Further genes annotated to more specific terms (4):
- Arid1a (AT-rich interaction domain 1A)
- Phactr4 (phosphatase and actin regulator 4)
- Sox11 (SRY-box transcription factor 11)
- Tfap2a (transcription factor AP-2 alpha)
